Gene list: SALL4_CHEA
Species: Homo sapiens
Database: Enrichr library ENCODE and ChEA Consensus TFs from ChIP-X
Set type: target genes near binding peaks of a transcription factor in ChIP experiments

Genes (355):
ABCC5 ABT1 ACOT7 ADIPOR2 ADPGK ADRB3 AEBP2 AHCTF1 AJUBA ANK2 ANK3 ANKFY1 ANLN APTX ARHGAP12 ARHGDIB ARID5B ASNS ASPH ASXL1 ASXL2 AXIN2 B4GALT5 BACH2 BCAR3
BCAT1 BCAT2 BMP2K BMPER BNIP3L BTC BTN2A2 CALCA CARNMT1 CASQ2 CCN1 CCN2 CDC42BPB CDC6 CDK19 CDK5R1 CDKN2A CEBPB CELF2 CERS6 CITED2 CLRN1 CLTC CNN3 COBL
COL4A1 CORT CPD CPEB2 CST3 CTC1 CUL1 CXCR4 CXXC4 DDAH1 DDX3X DEK DHRS3 DMRTA2 DOCK8 DPM1 DRAM2 DRC8 DSE DYRK3 E2F1 ECT2 EDN1 EIF3B EIF5
ELOVL6 EMB ERBIN EXT1 EZH2 F3 FADS2 FAM168A FAM81A FASN FBL FBXL14 FBXO15 FBXO6 FEM1B FGD4 FGF10 FGFR1OP2 FIGNL1 FLCN FNDC3B FOXC1 FOXE1 FOXE3 FOXN2
FRS2 FSCN1 G2E3 GBX2 GCNT2 GIPC2 GJA1 GLRA2 GNA13 GNPNAT1 GORASP2 GSTA4 GTF2I H2BC4 H3C10 HES1 HEY1 HK2 HMBS HMG20A HMGN5 HMOX1 HNRNPAB HOMER2 HOXD9
HS6ST2 ID2 ID3 IGF2BP2 IGSF6 IHH IL6ST IRF2BPL ITGB1 ITSN2 JAK2 KCNA3 KCNB1 KCNC1 KCNH2 KCNMB2 KDM2B KIFC3 KLF5 LAMA1 LATS2 LDB1 LIPG LIPH LITAF
LPAR6 LRPAP1 LRRN2 LURAP1L LYPLA1 LYRM1 LYSMD3 MAP2K4 MAP4K4 MBTPS2 MCM10 MED13L MEIS1 MME MORC1 MRPL45 MRPS17 MSH6 MSRA MTSS1 MYBL2 MYCN MYO6 MYRIP N4BP2
NADK NCOA4 NDFIP1 NDUFA13 NEFL NELL2 NFIA NFIB NFKBIA NID1 NID2 NKX2-1 NPTXR NREP NRXN2 NSMAF NUDT4 OGT OR2H2 OTUD7B OXR1 PARD3 PARD6B PARP12 PARP16
PCMTD2 PCNX1 PCYT1B PDE1B PDE3B PDE8A PDLIM1 PEF1 PELO PHLDB2 PHTF2 PITX2 PKM PKN1 PLA2G7 PLEKHG3 PLN PM20D2 PNRC2 POLG POU2F1 PPA2 PPP1R9A PRKCB PRKCI
PRKCQ PRSS12 PRSS23 PTGES3 PTP4A1 PTPA PTPN12 PURA RABGAP1 RANBP9 RAP1GDS1 RAPGEF1 RBBP7 RBPMS RCN1 REEP1 REEP3 RET RFX4 RFXAP RHOF RLIM RNF38 RPL23 RPS20
RTN1 RUFY3 RYBP SALL1 SALL4 SASH1 SATB2 SCAF11 SCGB3A1 SCGN SDC4 SEC14L1 SEC24B SEC62 SERPINH1 SESN2 SESN3 SETD5 SFTPD SH2D4B SH3BP4 SHISA3 SLC12A6 SLC20A1 SLC25A36
SLC38A2 SLC39A14 SLC43A3 SLC44A1 SLC44A3 SLC46A3 SLCO4C1 SMAD5 SMOC1 SOX17 SP3 SPON2 SPRED1 SPRY2 SPSB2 SPTBN1 SSBP3 STAG1 STARD13 STK17B STK38 STK38L STMN1 STRA6 STRIP2
SUCLG2 SULF1 SYNCRIP TANC1 TBL1XR1 TCERG1L TCF15 TFE3 TIMELESS TLN1 TMEM168 TMEM35A TMEM64 TNFRSF21 TNRC18 TOP2B TOR1AIP2 TOX4 TRIM25 TRIM28 TRIM39 TSPAN9 TTC34 TTK UBALD2
UBB UBC UBE2D1 UBE2E3 UBE2H UBE2J1 UBE3C UBL3 UHRF1 UNC5B USP13 USP3 UTRN VIM VIT VPS26C WEE1 WHAMM WNT4 WSB2 WWC2 ZBTB18 ZFAND5 ZFHX3 ZFP42
ZMYND8 ZNF184 ZNF585A ZSWIM3 ZSWIM5
